Organism: Mus musculus
Source: miEAA, miRTarBase mature

microRNAs (11):
- mmu-let-7d-5p
- mmu-miR-124-3p
- mmu-miR-1a-3p
- mmu-miR-206-3p
- mmu-miR-30a-5p
- mmu-miR-30d-5p
- mmu-miR-34b-5p
- mmu-miR-381-3p
- mmu-miR-452-5p
- mmu-miR-495-3p
- mmu-miR-5101

microRNA set: Bdnf
